Compound: 4450-98-0
Species: Homo sapiens
Database: DSigDB
Evidence: PubChem bioassay activity

Targets (4):
- CYP1A2 (cytochrome P450 family 1 subfamily A member 2)
- CYP2C9 (cytochrome P450 family 2 subfamily C member 9): Potency 3.9811 uM
- ATM (ATM serine/threonine kinase): Potency 1.122 uM
- CYP2C19 (cytochrome P450 family 2 subfamily C member 19): Potency 15.8489 uM
